Organism: Homo sapiens
Source: miEAA, isomiRdb Tissue specific mature

microRNAs (83):
- hsa-miR-148b-3p
- hsa-miR-374a-5p
- hsa-miR-873-5p
- hsa-miR-552-5p
- hsa-miR-548ae-5p
- hsa-miR-548x-5p
- hsa-miR-191-5p
- hsa-miR-4676-5p
- hsa-miR-548as-5p
- hsa-miR-1255b-5p
- hsa-miR-3120-3p
- hsa-miR-186-5p
- hsa-miR-374c-5p
- hsa-miR-5092
- hsa-miR-625-3p
- hsa-miR-15b-5p
- hsa-miR-196a-1-3p
- hsa-miR-4999-3p
- hsa-miR-4755-5p
- hsa-miR-4797-3p
- hsa-miR-548z
- hsa-miR-1256
- hsa-miR-335-3p
- hsa-miR-548aa
- hsa-miR-548t-3p
- hsa-miR-151a-5p
- hsa-miR-3925-3p
- hsa-miR-5683
- hsa-miR-1295a
- hsa-miR-4796-3p
- hsa-miR-548g-5p
- hsa-miR-28-5p
- hsa-miR-548a-5p
- hsa-miR-548ai
- hsa-miR-147b-5p
- hsa-miR-4762-3p
- hsa-miR-548b-5p
- hsa-miR-548aj-3p
- hsa-miR-582-5p
- hsa-miR-99a-5p
- hsa-miR-548aq-3p
- hsa-miR-340-3p
- hsa-miR-212-5p
- hsa-miR-10394-5p
- hsa-miR-548ay-5p
- hsa-miR-624-5p
- hsa-miR-3074-5p
- hsa-miR-548u
- hsa-miR-548ar-5p
- hsa-miR-548ad-5p
- hsa-miR-3664-3p
- hsa-miR-3942-3p
- hsa-miR-570-3p
- hsa-miR-1972
- hsa-miR-363-3p
- hsa-miR-130a-5p
- hsa-miR-16-2-3p
- hsa-miR-6866-5p
- hsa-miR-375-5p
- hsa-miR-335-5p
- hsa-miR-6512-5p
- hsa-miR-3529-5p
- hsa-miR-548bc
- hsa-miR-548h-3p
- hsa-miR-548ah-3p
- hsa-miR-190b-3p
- hsa-miR-888-5p
- hsa-miR-548bb-3p
- hsa-miR-219b-5p
- hsa-miR-548ac
- hsa-miR-548o-3p
- hsa-miR-151b
- hsa-miR-548at-3p
- hsa-miR-4445-5p
- hsa-miR-7154-5p
- hsa-miR-548aj-5p
- hsa-miR-9903
- hsa-miR-374b-5p
- hsa-miR-618
- hsa-miR-4776-5p
- hsa-miR-10b-3p
- hsa-miR-570-5p
- hsa-miR-96-5p

microRNA set: sperm specific
